Organism: Homo sapiens
Source: miEAA, NPInter mature

microRNAs (17):
hsa-miR-1197 hsa-miR-136-3p hsa-miR-193b-3p hsa-miR-221-3p hsa-miR-329-3p hsa-miR-338-3p hsa-miR-362-5p hsa-miR-365a-3p hsa-miR-365b-3p hsa-miR-372-3p hsa-miR-500b-5p hsa-miR-501-3p hsa-miR-502-5p hsa-miR-532-3p hsa-miR-665 hsa-miR-7-2-3p hsa-miR-892c-3p

microRNA set: PHF21A
